adenylosuccinate synthase activity
Aspergillus nidulans FGSC A4, Gene Ontology annotations

Catalysis of the reaction: L-aspartate + GTP + IMP = N(6)-(1,2-dicarboxyethyl)-AMP + GDP + 3 H+ + phosphate.

Identifier: GO:0004019
Parent terms: is a ligase activity, forming carbon-nitrogen bonds
Aspect: molecular function
Evidence codes: IBA biological aspect of ancestor; IEA electronic annotation

Genes annotated directly (1):
- adB (adenylosuccinate synthase): enables, IBA; IEA
